Gene list: hsa-miR-1255b
Species: Homo sapiens
Database: Harmonizome dataset TargetScan Predicted Conserved microRNA Targets
Link: http://www.targetscan.org/cgi-bin/targetscan/vert_70/targetscan.cgi?mirg=hsa-miR-1255b
Set type: microRNA
Association: target gene-microRNA associations predicted using conserved miRNA seed sequences
Measurement: association by computational motif search

Genes (133):
- EPHA4 (EPH receptor A4)
- NEK11 (NIMA related kinase 11)
- IREB2 (iron responsive element binding protein 2)
- DTX4 (deltex E3 ubiquitin ligase 4)
- AKIRIN1 (akirin 1)
- ERLEC1 (endoplasmic reticulum lectin 1)
- MOG (myelin oligodendrocyte glycoprotein)
- MORF4L1 (mortality factor 4 like 1)
- STMN3 (stathmin 3)
- SLC18A2 (solute carrier family 18 member A2)
- ANOS1 (anosmin 1)
- SEC63 (SEC63 protein translocation regulator)
- CHST7 (carbohydrate sulfotransferase 7)
- B3GALT1 (beta-1,3-galactosyltransferase 1)
- INSR (insulin receptor)
- BAZ2A (bromodomain adjacent to zinc finger domain 2A)
- KIF1B (kinesin family member 1B)
- SLC22A7 (solute carrier family 22 member 7)
- HEPACAM (hepatic and glial cell adhesion molecule)
- LRRTM3 (leucine rich repeat transmembrane neuronal 3)
- PALM2AKAP2 (PALM2 and AKAP2 fusion)
- ATP2A2 (ATPase sarcoplasmic/endoplasmic reticulum Ca2+ transporting 2)
- LSM14B (LSM family member 14B)
- AGPAT1 (1-acylglycerol-3-phosphate O-acyltransferase 1)
- MARCHF5 (membrane associated ring-CH-type finger 5)
- TSEN2 (tRNA splicing endonuclease subunit 2)
- ARCN1 (archain 1 coat protein complex I subunit delta)
- NEU3 (neuraminidase 3)
- DIP2B (DIP2 acetate--CoA ligase B (putative))
- SLC6A1 (solute carrier family 6 member 1)
- ULK2 (unc-51 like autophagy activating kinase 2)
- TXLNB (taxilin beta)
- GFOD1 (Gfo/Idh/MocA-like oxidoreductase domain containing 1)
- BASP1 (brain abundant membrane attached signal protein 1)
- PLXND1 (plexin D1)
- BACH2 (BACH transcriptional regulator 2)
- DLX2 (distal-less homeobox 2)
- ALDH1L2 (aldehyde dehydrogenase 1 family member L2)
- SRD5A3 (steroid 5 alpha-reductase 3)
- CAMK2G (calcium/calmodulin dependent protein kinase II gamma)
- FNDC5 (fibronectin type III domain containing 5)
- NLGN1 (neuroligin 1)
- BRWD3 (bromodomain and WD repeat domain containing 3)
- PSME3IP1 (proteasome activator subunit 3 interacting protein 1)
- ATP5PB (ATP synthase peripheral stalk-membrane subunit b)
- HM13 (histocompatibility minor 13)
- RUNX1T1 (RUNX1 partner transcriptional co-repressor 1)
- ZNF697 (zinc finger protein 697)
- TET2 (tet methylcytosine dioxygenase 2)
- EFNA5 (ephrin A5)
- FOXO3 (forkhead box O3)
- P4HA1 (prolyl 4-hydroxylase subunit alpha 1)
- ZNF75D (zinc finger protein 75D)
- PUM2 (pumilio RNA binding family member 2)
- MFAP3L (microfibril associated protein 3 like)
- PANK1 (pantothenate kinase 1)
- NUDT10 (nudix hydrolase 10)
- ERMAP (erythroblast membrane associated protein (Scianna blood group))
- OLFML2B (olfactomedin like 2B)
- ODR4 (odr-4 GPCR localization factor homolog)
- DGCR2 (DiGeorge syndrome critical region gene 2)
- TIA1 (TIA1 cytotoxic granule associated RNA binding protein)
- AIF1L (allograft inflammatory factor 1 like)
- PANK3 (pantothenate kinase 3)
- SLC25A12 (solute carrier family 25 member 12)
- MID2 (midline 2)
- PCBP2 (poly(rC) binding protein 2)
- MYCL (MYCL proto-oncogene, bHLH transcription factor)
- NDRG3 (NDRG family member 3)
- YWHAZ (tyrosine 3-monooxygenase/tryptophan 5-monooxygenase activation protein zeta)
- C8orf44 (chromosome 8 putative open reading frame 44)
- CEP128 (centrosomal protein 128)
- MSTO1 (misato mitochondrial distribution and morphology regulator 1)
- SLC12A2 (solute carrier family 12 member 2)
- KLF16 (KLF transcription factor 16)
- ADCY9 (adenylate cyclase 9)
- CCDC148 (coiled-coil domain containing 148)
- ING5 (inhibitor of growth family member 5)
- SCD5 (stearoyl-CoA desaturase 5)
- DPP6 (dipeptidyl peptidase like 6)
- PHF14 (PHD finger protein 14)
- MAP2K4 (mitogen-activated protein kinase kinase 4)
- ZNF585B (zinc finger protein 585B)
- DDX3X (DEAD-box helicase 3 X-linked)
- RBM18 (RNA binding motif protein 18)
- NCBP3 (nuclear cap binding subunit 3)
- MTURN (maturin, neural progenitor differentiation regulator homolog)
- THTPA (thiamine triphosphatase)
- TAOK2 (TAO kinase 2)
- KCNAB2 (potassium voltage-gated channel subfamily A regulatory beta subunit 2)
- FLVCR1 (FLVCR choline and heme transporter 1)
- CTNND2 (catenin delta 2)
- FRAT1 (FRAT regulator of Wnt signaling pathway 1)
- TMEM119 (transmembrane protein 119)
- TNPO2 (transportin 2)
- SUZ12 (SUZ12 polycomb repressive complex 2 subunit)
- FOXA1 (forkhead box A1)
- CAMKK1 (calcium/calmodulin dependent protein kinase kinase 1)
- SETBP1 (SET binding protein 1)
- SLC6A2 (solute carrier family 6 member 2)
- GGA2 (golgi associated, gamma adaptin ear containing, ARF binding protein 2)
- NCOA7 (nuclear receptor coactivator 7)
- BCL2 (BCL2 apoptosis regulator)
- FAM86C1P (family with sequence similarity 86 member C1, pseudogene)
- TTC14 (tetratricopeptide repeat domain 14)
- CDH24 (cadherin 24)
- SEMA3A (semaphorin 3A)
- TRIM62 (tripartite motif containing 62)
- ATG4B (autophagy related 4B cysteine peptidase)
- STK4 (serine/threonine kinase 4)
- ATXN1L (ataxin 1 like)
- NCOA1 (nuclear receptor coactivator 1)
- POU2F2 (POU class 2 homeobox 2)
- TSHZ2 (teashirt zinc finger homeobox 2)
- MAPT (microtubule associated protein tau)
- C1orf21 (chromosome 1 open reading frame 21)
- SV2B (synaptic vesicle glycoprotein 2B)
- L2HGDH (L-2-hydroxyglutarate dehydrogenase)
- WASF2 (WASP family member 2)
- CCDC69 (coiled-coil domain containing 69)
- EFR3A (EFR3 homolog A)
- KCMF1 (potassium channel modulatory factor 1)
- GSG1L (GSG1 like)
- GPAM (glycerol-3-phosphate acyltransferase, mitochondrial)
- ILRUN (inflammation and lipid regulator with UBA-like and NBR1-like domains)
- SHISA6 (shisa family member 6)
- RLIM (ring finger protein, LIM domain interacting)
- NAV1 (neuron navigator 1)
- ITPRIPL2 (ITPRIP like 2)
- EFNB3 (ephrin B3)
- C11orf87 (chromosome 11 open reading frame 87)
- SRGAP3 (SLIT-ROBO Rho GTPase activating protein 3)
- IGF1R (insulin like growth factor 1 receptor)
